regulation of T cell migration
Mus musculus, Gene Ontology annotations

Any process that modulates the frequency, rate or extent of T cell migration.

Identifier: GO:2000404
Synonyms: regulation of T lymphocyte migration; regulation of T-cell migration; regulation of T-lymphocyte migration
Parent terms: is a regulation of lymphocyte migration
Regulates: regulates T cell migration
Child terms with annotated genes: regulation of T cell chemotaxis (16); negative regulation of T cell migration (7); positive regulation of T cell migration (38); regulation of T cell extravasation (6); regulation of thymocyte migration (5)
Aspect: biological process
Evidence codes: IDA direct assay; IEA electronic annotation; IGI genetic interaction; IMP mutant phenotype; ISO sequence orthology; ISS sequence or structural similarity

Genes annotated directly (7):
- Crkl (Crk like proto-oncogene, adaptor protein): acts upstream of or within, IGI with Crk PMID:25621495 | involved in, IEA
- Crk (Crk proto-oncogene, adaptor protein): acts upstream of or within, IGI with Crkl PMID:25621495 | involved in, IEA
- Spns2 (SPNS lysolipid transporter 2, sphingosine-1-phosphate): involved in, IDA PMID:34260944
- Ccr6 (C-C motif chemokine receptor 6): involved in, IMP PMID:19050256
- Gpr15lg (G protein coupled receptor 15 ligand): involved in, ISS; IEA; ISO
- Spn (sialophorin): involved in, IMP PMID:21289089; IEA
- Ecm1 (extracellular matrix protein 1): acts upstream of or within, IMP PMID:21217760

Further genes annotated to more specific terms (46):
- Abl1 (Abl proto-oncogene 1, non-receptor tyrosine kinase)
- Abl2 (ABL proto-oncogene 2, non-receptor tyrosine kinase)
- Adam10 (a disintegrin and metallopeptidase domain 10)
- Adam17 (a disintegrin and metallopeptidase domain 17)
- Adam8 (a disintegrin and metallopeptidase domain 8)
- Aif1 (allograft inflammatory factor 1)
- Aire (autoimmune regulator)
- Apod (apolipoprotein D)
- App (amyloid beta precursor protein)
- Ascl2 (achaete-scute family bHLH transcription factor 2)
- Ccl20 (C-C motif chemokine ligand 20)
- Ccl21a (C-C motif chemokine ligand 21 (serine))
- Ccl27a (C-C motif chemokine ligand 27A)
- Ccl5 (C-C motif chemokine ligand 5)
- Ccr2 (C-C motif chemokine receptor 2)
- Ccr7 (C-C motif chemokine receptor 7)
- Cd200 (CD200 molecule)
- Cd200r1 (CD200 receptor 1)
- Cd69 (CD69 antigen)
- Cd99l2 (CD99 antigen-like 2)
- Cxcl10 (C-X-C motif chemokine ligand 10)
- Cxcl12 (C-X-C motif chemokine ligand 12)
- Cxcl13 (C-X-C motif chemokine ligand 13)
- Dock8 (dedicator of cytokinesis 8)
- Fadd (Fas associated via death domain)
- Il27ra (interleukin 27 receptor, alpha)
- Itga4 (integrin alpha 4)
- Itgb3 (integrin beta 3)
- Lgals9 (lectin, galactose binding, soluble 9)
- Lrch1 (leucine-rich repeats and calponin homology (CH) domain containing 1)
- Med23 (mediator complex subunit 23)
- Oxsr1 (oxidative-stress responsive 1)
- P4hb (prolyl 4-hydroxylase, beta polypeptide)
- Pycard (PYD and CARD domain containing)
- Rhoa (ras homolog family member A)
- Ripk3 (receptor-interacting serine-threonine kinase 3)
- Ripor2 (RHO family interacting cell polarization regulator 2)
- Selenok (selenoprotein K)
- Stk39 (serine/threonine kinase 39)
- Tmem102 (transmembrane protein 102)
- Tnfrsf14 (tumor necrosis factor receptor superfamily, member 14 (herpesvirus entry mediator))
- Tnfsf14 (tumor necrosis factor (ligand) superfamily, member 14)
- Tnfsf4 (tumor necrosis factor (ligand) superfamily, member 4)
- Wnk1 (WNK lysine deficient protein kinase 1)
- Wnt5a (WNT family member 5A)
- Xcl1 (chemokine (C motif) ligand 1)
